Organism: Danio rerio
Source: Alliance of Genome Resources disease annotations
Evidence codes: IEA electronic annotation

Associated genes (1):
- pla2g6 (phospholipase A2, group VI (cytosolic, calcium-independent)): implicated via orthology, IEA based on PLA2G6 (Hsa)

Disease: neurodegeneration with brain iron accumulation 2B
A neurodegeneration with brain iron accumulation that has material basis in autosomal recessive inheritance of mutation in the PLA2G6 gene on chromosome 22q13.1.
Identifier: DOID:0110736
Synonyms: atypical neuroaxonal dystrophy; NBIA2B; Neurodegeneration With Brain Iron Accumulation, PLA2G6-Related
Parent terms: is a autosomal recessive disease; is a neurodegeneration with brain iron accumulation
